Organism: Homo sapiens
Source: Enrichr library Rare Diseases AutoRIF ARCHS4 Predictions
Set type: genes associated with a disease
Resource: https://amp.pharm.mssm.edu/geneshot/

Genes (200):
ABCA2, ABL1, ACAP3, ACTN1, ADAM11, ADAMTS2, ADGRA2, ADGRB2, AK5, ALPK2, APP, ARHGAP35, ARHGEF17, ARHGEF25, ASPNAT, ATN1, ATP2B4, B4GALNT4, BCAR1, BCL2L2, BRSK1, BTBD2, C1orf198, CADM4, CALD1,
CALM3, CCDC80, CCN2, CD248, CDC42BPB, CDC42EP1, CDH11, CERCAM, CHN1, CHPF, CIC, CKAP4, CLIP2, CLSTN1, CLSTN3, CNOT12, CNTNAP1, COL12A1, COL16A1, COL1A1, COL1A2, COL5A1, COL5A2, COL6A1, COL6A2,
CPLX2, CSPG4, CTIF, CYTH3, DAAM2, DAB2IP, DCTN1, DDR2, DKK3, DLG4, DNM1, EFEMP2, EHD2, EMILIN1, EPB41L1, EPB41L2, EVC, FAIM2, FAM168A, FBLN2, FERMT2, FGF1, FKBP10, FN1, FSTL1,
GABBR1, GAS6, GNB1, GPC1, GPRC5B, HCN2, HEG1, IGSF8, ITGA11, KCNJ9, KIF1A, KIRREL1, KLC2, LAMB1, LAMB2, LAMC1, LGI3, LOX, LOXL1, LOXL2, LPAR1, LRP1, LTBP1, LTBP2, LTBP3,
LYNX1, LZTS2, MAP1A, MAP4, MAPK8IP1, MAPK8IP3, MEGF8, MFGE8, MICAL3, MMP17, MPRIP, MRC2, MTCL2, MTSS2, MTURN, MXRA8, NACC2, NAV2, NCDN, NCOR2, NCS1, NDST1, NFE2L1, NFIX, NID1,
NLGN2, NOMO1, NRSN2, OLFM2, P3H3, PARVA, PCDHGA12, PCDHGC3, PCDHGC5, PCOLCE, PDGFRB, PDZD4, PHLDB1, PHYHIP, PIP5K1C, PKD1, PLEKHB1, PLXNB3, PRKAR1B, PTK7, PXDN, RAB11FIP5, RCN3, RP11-958N24.1, RP5-1187M17.10,
RRBP1, RTN4, RUSC2, SASH1, SBF1, SCAF1, SCN4B, SELENON, SERPINH1, SH3BP4, SH3PXD2A, SH3PXD2B, SLC12A4, SLC25A23, SNAP25, SNPH, SORT1, SPARC, SPOCK1, SPTAN1, SPTBN1, SPTBN4, STC2, STX1B, SYDE1,
SYN2, TAGLN, TBC1D16, THBS2, THRA, THY1, TIMP2, TLN2, TMEM184B, TNPO2, TOM1L2, TPPP, TRAM2, TRIO, TSPAN9, TTYH3, VASN, VSNL1, YWHAG, YWHAH, ZC3H7B, ZCCHC24, ZDHHC8, ZNF358, ZNF469

Gene set: Arachnodactyly mental retardation dysmorphism
